# serotonin secretion

Organism: Mus musculus
Source: Gene Ontology annotations
Aspect: biological process
Evidence codes: IDA direct assay; IMP mutant phenotype

The regulated release of serotonin by a cell. Serotonin (5-hydroxytryptamine, or 5-HT) is a monoamine synthesized in serotonergic neurons in the central nervous system, enterochromaffin cells in the gastrointestinal tract and some immune system cells.

Genes annotated directly (4):
- Fcer1a (Fc receptor, IgE, high affinity I, alpha polypeptide): acts upstream of or within, IMP PMID:8252632; IDA (occurs in mast cell) PMID:9000133
- Fcgr3 (Fc receptor, IgG, low affinity III): acts upstream of or within, IDA PMID:8552190
- Ighe (Immunoglobulin heavy constant epsilon): acts upstream of or within, IDA PMID:8552190; IDA (occurs in mast cell) PMID:9000133
- Syk (spleen tyrosine kinase): acts upstream of or within, IMP (occurs in mast cell) PMID:9000133

Further genes annotated to more specific terms (5):
- Cd300a (CD300A molecule)
- Fcer1g (Fc receptor, IgE, high affinity I, gamma polypeptide)
- P2rx1 (purinergic receptor P2X, ligand-gated ion channel, 1)
- Slc18a2 (solute carrier family 18 (vesicular monoamine), member 2)
- Xbp1 (X-box binding protein 1)

Identifier: GO:0001820
Synonyms: 5-HT secretion; 5-hydroxytryptamine secretion
Parent terms: is a organic hydroxy compound transport; is a signal release; is a nitrogen compound transport
Child terms with annotated genes: serotonin secretion involved in inflammatory response (5); serotonin secretion, neurotransmission (1)
